Disease: cerebral infarction
Species: Rattus norvegicus
Database: Alliance of Genome Resources disease annotations
Description: A cerebrovascular disease that is characterized by an area of necrotic tissue in the brain resulting from a blockage or narrowing in the arteries supplying blood and oxygen to the brain.
Identifier: DOID:3526
Synonyms: AIS; anterior choroidal artery infarction; arterial ischemic stroke; Cerebral infarct; cerebral infarctions; cerebral ischemic stroke
Parent terms: is a brain infarction
Child terms with annotated genes: autosomal recessive cerebral arteriopathy with subcortical infarcts and leukoencephalopathy 1 (1); autosomal recessive cerebral arteriopathy with subcortical infarcts and leukoencephalopathy 2 (1); middle cerebral artery infarction (153)
Evidence codes: IDA direct assay; IEA electronic annotation; IEP expression pattern; IMP mutant phenotype

Associated genes (98):
- A2m (alpha-2-macroglobulin): marker via orthology, IEA based on A2M (Hsa)
- Ace (angiotensin I converting enzyme): implicated via orthology, IEA based on ACE (Hsa)
- Adora1 (adenosine A1 receptor): implicated, IDA PMID:17067559
- Ager (advanced glycosylation end product-specific receptor): marker via orthology, IEA based on AGER (Hsa)
- Agxt2 (alanine-glyoxylate aminotransferase 2): implicated via orthology, IEA based on AGXT2 (Hsa)
- Alox5ap (arachidonate 5-lipoxygenase activating protein): implicated via orthology, IEA based on ALOX5AP (Hsa)
- Ang (angiogenin): marker via orthology, IEA based on ANG (Hsa)
- Ang2 (angiogenin, ribonuclease A family, member 2): marker via orthology, IEA based on ANG (Hsa)
- Anxa1 (annexin A1): marker, IEP PMID:22617647
- Apoa5 (apolipoprotein A5): implicated via orthology, IEA based on APOA5 (Hsa)
- Apob (apolipoprotein B): marker via orthology, IEA based on APOB (Hsa)
- Apoe (apolipoprotein E): implicated via orthology, IEA based on APOE (Hsa)
- App (amyloid beta precursor protein): marker via orthology, IEA based on APP (Hsa)
- Bax (BCL2 associated X, apoptosis regulator): marker, IEP PMID:18938189
- Bcl2 (BCL2, apoptosis regulator): marker, IEP PMID:18938189
- Bhmt (betaine-homocysteine S-methyltransferase): implicated via orthology, IEA based on BHMT (Hsa)
- Brinp3 (BMP/retinoic acid inducible neural specific 3): marker via orthology, IEA based on BRINP3 (Hsa)
- Cartpt (CART prepropeptide): implicated, IDA PMID:16971488
- Cbs (cystathionine beta synthase): implicated via orthology, IEA based on CBS (Hsa)
- Ephx2 (epoxide hydrolase 2): implicated, IDA PMID:16306811
- F2 (coagulation factor II, thrombin): implicated via orthology, IEA based on F2 (Hsa)
- F5 (coagulation factor V): implicated via orthology, IEA based on F5 (Hsa)
- F7 (coagulation factor VII): implicated via orthology, IEA based on F7 (Hsa)
- Folh1 (folate hydrolase 1): implicated via orthology, IEA based on FOLH1 (Hsa)
- G6pd (glucose-6-phosphate dehydrogenase): marker, IEP PMID:21279683
- Gch1 (GTP cyclohydrolase 1): implicated via orthology, IEA based on GCH1 (Hsa) | implicated, IMP PMID:16282548
- Gpx3 (glutathione peroxidase 3): implicated via orthology, IEA based on GPX3 (Hsa)
- Grin1 (glutamate ionotropic receptor NMDA type subunit 1): implicated via orthology, IEA based on GRIN1 (Hsa)
- Gsn (gelsolin): marker via orthology, IEA based on GSN (Hsa)
- H19 (H19 imprinted maternally expressed transcript): marker via orthology, IEA based on H19 (Hsa) | implicated via orthology, IEA based on H19 (Hsa)
- H2-m10.6l (histocompatibility 2, M region locus 10.6 like): implicated via orthology, IEA based on HLA-B (Hsa)
- Hif1a (hypoxia inducible factor 1 subunit alpha): marker via orthology, IEA based on HIF1A (Hsa)
- Hmgb1 (high mobility group box 1): marker via orthology, IEA based on HMGB1 (Hsa)
- Hmgb1-ps33 (high-mobility group box 1, pseudogene 33): marker via orthology, IEA based on HMGB1 (Hsa)
- Hmgb1-ps34 (high mobility group box 1, pseudogene 34): marker via orthology, IEA based on HMGB1 (Hsa)
- Hmgb1-ps8 (high-mobility group box 1, pseudogene 8): marker via orthology, IEA based on HMGB1 (Hsa)
- Hmgb1l2 (high mobility group box 1 like 2): marker via orthology, IEA based on HMGB1 (Hsa)
- Hmgb1l5 (high mobility group box 1 like 5): marker via orthology, IEA based on HMGB1 (Hsa)
- Hnf1a (HNF1 homeobox A): implicated via orthology, IEA based on HNF1A (Hsa)
- Icam1 (intercellular adhesion molecule 1): marker, IEP PMID:20083630
- Ifnb1 (interferon beta 1): implicated via orthology, IEA based on IFNB1 (Hsa)
- Il18 (interleukin 18): marker, IEP PMID:20584315
- Il2 (interleukin 2): marker via orthology, IEA based on IL2 (Hsa)
- Itga9 (integrin subunit alpha 9): implicated via orthology, IEA based on ITGA9 (Hsa)
- Itgam (integrin subunit alpha M): marker via orthology, IEA based on ITGAM (Hsa)
- Kalrn (kalirin, RhoGEF kinase): implicated via orthology, IEA based on KALRN (Hsa)
- Kcnn4 (potassium calcium-activated channel subfamily N member 4): implicated via orthology, IEA based on KCNN4 (Hsa)
- Lipg (lipase G, endothelial type): implicated via orthology, IEA based on LIPG (Hsa)
- Lta (lymphotoxin alpha): implicated via orthology, IEA based on LTA (Hsa)
- Ltc4s (leukotriene C4 synthase): implicated via orthology, IEA based on LTC4S (Hsa)
- Map2 (microtubule-associated protein 2): implicated, IDA PMID:22444278
- Map3k5 (mitogen-activated protein kinase kinase kinase 5): implicated, IMP PMID:23968852
- Mir145 (microRNA 145): marker via orthology, IEA based on MIR145 (Hsa)
- Mir21 (microRNA 21): marker, IEP PMID:20840605
- Mir210 (microRNA 210): marker via orthology, IEA based on MIR210 (Hsa)
- Mir223 (microRNA 223): marker, IEP PMID:28469772
- Mir30a (microRNA 30a): marker, IEP PMID:28469772
- Mir383 (microRNA 383): marker, IEP PMID:28469772
- Mir494 (microRNA 494): marker via orthology, IEA based on MIR494 (Hsa)
- Mthfr (methylenetetrahydrofolate reductase): implicated via orthology, IEA based on MTHFR (Hsa)
- Mtr (5-methyltetrahydrofolate-homocysteine methyltransferase): implicated via orthology, IEA based on MTR (Hsa)
- Myrf (myelin regulatory factor): implicated via orthology, IEA based on MYRF (Hsa)
- Ndufa13 (NADH:ubiquinone oxidoreductase subunit A13): marker, IEP PMID:17523870
- Npy (neuropeptide Y): marker, IEP PMID:17123484
- Nr1h3 (nuclear receptor subfamily 1, group H, member 3): implicated via orthology, IEA based on NR1H3 (Hsa)
- Ntrk2 (neurotrophic receptor tyrosine kinase 2): implicated via orthology, IEA based on NTRK2 (Hsa)
- Park7 (Parkinsonism associated deglycase): implicated via orthology, IEA based on PARK7 (Hsa)
- Pdx1 (pancreatic and duodenal homeobox 1): implicated via orthology, IEA based on PDX1 (Hsa)
- Phactr1 (phosphatase and actin regulator 1): implicated via orthology, IEA based on PHACTR1 (Hsa)
- Pla2g7 (phospholipase A2 group VII): marker via orthology, IEA based on PLA2G7 (Hsa)
- Pon1 (paraoxonase 1): implicated via orthology, IEA based on PON1 (Hsa)
- Pon2 (paraoxonase 2): implicated via orthology, IEA based on PON2 (Hsa)
- Pros1 (protein S): implicated via orthology, IEA based on PROS1 (Hsa)
- Ptgis (prostaglandin I2 synthase): implicated via orthology, IEA based on PTGIS (Hsa) | implicated, IMP PMID:11997284
- Rbp4 (retinol binding protein 4): marker via orthology, IEA based on RBP4 (Hsa)
- RT1-A1 (RT1 class Ia, locus A1): implicated via orthology, IEA based on HLA-B (Hsa)
- RT1-A2 (RT1 class Ia, locus A2): implicated via orthology, IEA based on HLA-B (Hsa)
- RT1-CE1 (RT1 class I, locus1): implicated via orthology, IEA based on HLA-B (Hsa)
- RT1-CE11 (RT1 class I, locus CE11): implicated via orthology, IEA based on HLA-B (Hsa)
- RT1-CE14 (RT1 class I, locus CE14): implicated via orthology, IEA based on HLA-B (Hsa)
- RT1-CE16 (RT1 class I, locus CE16): implicated via orthology, IEA based on HLA-A (Hsa), HLA-B (Hsa)
- RT1-CE2 (RT1 class I, locus CE2): implicated via orthology, IEA based on HLA-B (Hsa)
- RT1-Db1 (RT1 class II, locus Db1): implicated via orthology, IEA based on HLA-DRB1 (Hsa)
- RT1-Db2 (RT1 class II, locus Db2): implicated via orthology, IEA based on HLA-DRB1 (Hsa)
- RT1-M10-ps4 (RT1 class I, locus M10, pseudogene 4): implicated via orthology, IEA based on HLA-B (Hsa)
- RT1-M2 (RT1 class Ib, locus M2): implicated via orthology, IEA based on HLA-B (Hsa)
- RT1-S3 (RT1 class Ib, locus S3): implicated via orthology, IEA based on HLA-B (Hsa)
- Serpine1 (serpin family E member 1): implicated, IDA PMID:25702149
- Serping1 (serpin family G member 1): implicated via orthology, IEA based on SERPING1 (Hsa)
- Slc6a1 (solute carrier family 6 member 1): marker, IEP PMID:15349978
- Sos1 (SOS Ras/Rac guanine nucleotide exchange factor 1): marker via orthology, IEA based on SOS1 (Hsa)
- Tbxas1 (thromboxane A synthase 1): implicated via orthology, IEA based on TBXAS1 (Hsa)
- Thbd (thrombomodulin): implicated via orthology, IEA based on THBD (Hsa)
- Tnf (tumor necrosis factor): implicated via orthology, IEA based on TNF (Hsa)
- Tnfrsf11b (TNF receptor superfamily member 11B): marker via orthology, IEA based on TNFRSF11B (Hsa)
- Tomm40 (translocase of outer mitochondrial membrane 40): implicated via orthology, IEA based on TOMM40 (Hsa)
- Tyms (thymidylate synthetase): implicated via orthology, IEA based on TYMS (Hsa)
- Vim (vimentin): marker, IEP PMID:18802758

Shown not to apply (1):
- Ifnb1 : not implicated, IDA PMID:16514094

Further genes annotated to more specific terms (138):
Egr2, Dnmt3a, Nrg1, Trem1, Mir29b1, Ngf, Th, Serpinf1, Prkcg, Grin3b, Bnip3l, Gdnf, Dicer1, Casp6, Fgf2, Hdac4, Aqp4, Grin3a, Plat, Snap91, Cxcr3, Has2, Crp, Polb, Agt,
Gap43, Epcam, Mt3, Shh, Bad, Hspa4, Rgma, Grpel1, Camk2a, Tlr4, Nqo1, Xrcc1, Hdac9, Il1rn, Hvcn1, Egr4, Mmp9, Il6, Casp9, Pawr, Bnip3, Tlr2, Il1b, Csf3, Smo,
Pdgfra, Ireb2, Cd86, Sod1, Abcc8, Nfe2l2, F12, Glul, S100b, Ghrl, Ap2b1, Aifm1, Hamp, C3, Epo, Mir140, Crh, Nos2, Fadd, Mapt, Calca, Mag, Cxcl10, Arc, Nampt,
Egr1, Il13, Rpl28, Slpi, Notch3, Casp3, Ephb2, Ptprz1, Eif2s1, Slc9a1, Tgfb1, Epn1, Ogg1, Parp1, Elane, Lig3, Mir107, Slc12a2, Nfkbia, Nae1, C1qtnf6, Becn1, Nod2, Cyp2e1, Sirt1,
Htra2, Creb1, Vegfa, Slc2a1, Gsk3b, Rbfox3, Nox1, Ercc6, Hp, Ngfr, Cldn5, Ace2, Dynll1, Upp1, Slc1a2, Pdgfrb, Grin2a, Runx1, Mapk1, Alb, Bcan, Bdnf, Ak1, Tnfrsf1a, Gapdh,
Irf4, Mapk3, Crtc1, Htra1, Ghsr, Apaf1, Il4, Mtor, Il5, Hdac5, Grin2b, Hmox1, Ncam1
